# BIOCARTA_WNT_PATHWAY

Organism: Homo sapiens
Source: MSigDB 2026.2.Hs, BioCarta pathways

WNT Signaling Pathway. Wnt family members are secreted glycoproteins who bind to cell surface receptors such as Frizzled. Wnt members can play a role in the expression of many genes by interacting with multiple disparate signaling pathways. Shown is the Wnt/beta-catenin pathway.

Members (24):
- APC (APC regulator of Wnt signaling pathway)
- CTBP1 (C-terminal binding protein 1)
- SMAD4 (SMAD family member 4)
- WIF1 (Wnt inhibitory factor 1)
- CTNNB1 (catenin beta 1)
- MYC (MYC proto-oncogene, bHLH transcription factor)
- MAP3K7 (mitogen-activated protein kinase kinase kinase 7)
- NLK (nemo like kinase)
- WNT1 (Wnt family member 1)
- AXIN1 (axin 1)
- FRAT1 (FRAT regulator of Wnt signaling pathway 1)
- BTRC (beta-transducin repeat containing E3 ubiquitin protein ligase)
- HNF1A (HNF1 homeobox A)
- CSNK2A1 (casein kinase 2 alpha 1)
- TAB1 (TGF-beta activated kinase 1 (MAP3K7) binding protein 1)
- TLE1 (TLE family member 1, transcriptional corepressor)
- FZD1 (frizzled class receptor 1)
- PPP2CA (protein phosphatase 2 catalytic subunit alpha)
- GSK3B (glycogen synthase kinase 3 beta)
- CREBBP (CREB binding lysine acetyltransferase)
- CCND1 (cyclin D1)
- PPARD (peroxisome proliferator activated receptor delta)
- DVL1 (dishevelled segment polarity protein 1)
- HDAC1 (histone deacetylase 1)
